Disease: esophageal atresia
Species: Homo sapiens
Database: Rat Genome Database disease ontology annotations
Description: Congenital abnormality characterized by the lack of full development of the ESOPHAGUS that commonly occurs with TRACHEOESOPHAGEAL FISTULA. Symptoms include excessive SALIVATION; GAGGING; CYANOSIS; and DYSPNEA.
Identifier: DOID:10485
Synonyms: congenital atresia of esophagus; congenital imperforate esophagus; Esophageal Atresias; imperforate esophagus; oesophageal atresia
Parent terms: is a esophageal disease; is a Digestive System Abnormalities
Child terms with annotated genes: esophageal atresia/tracheoesophageal fistula (23); syndromic microphthalmia 3 (2)
Evidence codes: IAGP association of genotype and phenotype; ISO sequence orthology

Genes annotated directly (22):
- EFTUD2 (elongation factor Tu GTP binding domain containing 2): IAGP PMID:23188108; IAGP from ClinVar PMID:25741868
- LAMA1 (laminin subunit alpha 1): IAGP from ClinVar PMID:25741868
- CHD7 (chromodomain helicase DNA binding protein 7): IAGP from ClinVar PMID:15300250; IAGP from ClinVar PMID:16169932; IAGP from ClinVar PMID:17684005
- ADD1 (adducin 1): IAGP from ClinVar PMID:32641753
- OGT (O-linked N-acetylglucosamine (GlcNAc) transferase): IAGP from ClinVar PMID:25741868
- ITSN1 (intersectin 1): IAGP from ClinVar PMID:32641753
- WBP11 (WW domain binding protein 11): IAGP from ClinVar PMID:25741868
- POLR2B (RNA polymerase II subunit B): IAGP from ClinVar PMID:32641753
- SMAD6 (SMAD family member 6): IAGP from ClinVar PMID:28492532
- KIF1A (kinesin family member 1A): IAGP from ClinVar PMID:25741868
- USP14 (ubiquitin specific peptidase 14): IAGP from ClinVar PMID:25741868
- PCDH1 (protocadherin 1): IAGP from ClinVar PMID:32641753
- LOXHD1 (lipoxygenase homology PLAT domains 1): IAGP from ClinVar PMID:24033266
- FGFR2 (fibroblast growth factor receptor 2): IAGP from ClinVar PMID:10067911
- HOXC4 (homeobox C4): ISO PMID:17211587
- MYCN (MYCN proto-oncogene, bHLH transcription factor): IAGP from ClinVar; IAGP from ClinVar PMID:15821734; IAGP from ClinVar PMID:25741868
- CDH23 (cadherin related 23): IAGP from ClinVar PMID:28492532
- EP300 (EP300 lysine acetyltransferase): IAGP from ClinVar PMID:25741868
- KLHL17 (kelch like family member 17): IAGP from ClinVar PMID:32641753
- TLR9 (toll like receptor 9): IAGP from ClinVar PMID:32641753
- DISP1 (dispatched RND transporter family member 1): IAGP from ClinVar PMID:25741868
- GSTM1 (glutathione S-transferase mu 1): IAGP PMID:20740495

Genes annotated directly: IAGP from ClinVar (24):
- DST (dystonin)
- ATP1A3 (ATPase Na+/K+ transporting subunit alpha 3)
- CDC27 (cell division cycle 27)
- GABRG2 (gamma-aminobutyric acid type A receptor subunit gamma2)
- TENT5A (terminal nucleotidyltransferase 5A)
- INSR (insulin receptor)
- NOTCH1 (notch receptor 1)
- PDE4D (phosphodiesterase 4D)
- NAGS (N-acetylglutamate synthase)
- CMIP (c-Maf inducing protein)
- C2CD4A (C2 calcium dependent domain containing 4A)
- TENM2 (teneurin transmembrane protein 2)
- DSCAM (DS cell adhesion molecule)
- ITGB1 (integrin subunit beta 1)
- PLK2 (polo like kinase 2)
- STAT5A (signal transducer and activator of transcription 5A)
- SIPA1 (signal-induced proliferation-associated 1)
- IGSF3 (immunoglobulin superfamily member 3)
- WDR13 (WD repeat domain 13)
- ATP6V0A1 (ATPase H+ transporting V0 subunit a1)
- DROSHA (drosha ribonuclease III)
- TERT (telomerase reverse transcriptase)
- AMBRA1 (autophagy and beclin 1 regulator 1)
- RPGR (retinitis pigmentosa GTPase regulator)

Further genes annotated to more specific terms (12):
- ALX4 (ALX homeobox 4)
- SOX2 (SRY-box transcription factor 2)
- SCLT1 (sodium channel and clathrin linker 1)
- NOG (noggin)
- GLI2 (GLI family zinc finger 2)
- HNF1B (HNF1 homeobox B)
- CTNNA3 (catenin alpha 3)
- SHH (sonic hedgehog signaling molecule)
- SIX6 (SIX homeobox 6)
- TCF4 (transcription factor 4)
- KMT2D (lysine methyltransferase 2D)
- PAX3 (paired box 3)
